# 7-DIETHYLAMINO-4-METHYLCOUMARIN CTD 00000069

Organism: Homo sapiens
Source: Enrichr library DSigDB
Set type: genes related to a drug: targets, kinase assay hits, perturbation signatures and literature links
Resource: http://tanlab.ucdenver.edu/DSigDB/DSigDBv1.0/

Genes (18):
- AHR (aryl hydrocarbon receptor)
- AKAP9 (A-kinase anchoring protein 9)
- ANKRD37 (ankyrin repeat domain 37)
- AR (androgen receptor)
- ATM (ATM serine/threonine kinase)
- GFER (growth factor, augmenter of liver regeneration)
- GMNN (geminin DNA replication inhibitor)
- HIF1A (hypoxia inducible factor 1 subunit alpha)
- HSD17B10 (hydroxysteroid 17-beta dehydrogenase 10)
- HSPB1 (heat shock protein family B (small) member 1)
- KLK7 (kallikrein related peptidase 7)
- NFE2L2 (NFE2 like bZIP transcription factor 2)
- NR1I2 (nuclear receptor subfamily 1 group I member 2)
- PFKM (phosphofructokinase, muscle)
- PSPH (phosphoserine phosphatase)
- THRB (thyroid hormone receptor beta)
- VDR (vitamin D receptor)
- VEGFA (vascular endothelial growth factor A)
